Set: OR51B4
Species: Homo sapiens
Database: Harmonizome dataset Pathway Commons Protein-Protein Interactions
Description: olfactory receptor, family 51, subfamily B, member 4. Olfactory receptors interact with odorant molecules in the nose, to initiate a neuronal response that triggers the perception of a smell. The olfactory receptor proteins are members of a large family of G-protein-coupled receptors (GPCR) arising from single coding-exon genes. Olfactory receptors share a 7-transmembrane domain structure with many neurotransmitter and hormone receptors and are responsible for the recognition and G protein-mediated transduction of odorant signals. The olfactory receptor gene family is the largest in the genome. The nomenclature assigned to the olfactory receptor genes and proteins for this organism is independent of other organisms. [provided by RefSeq, Jul 2008] (NCBI Entrez Gene Database, 79339)
Link: http://www.ncbi.nlm.nih.gov/gene/79339
Set type: interacting protein
Association: protein-protein associations from low-throughput or high-throughput protein-protein interaction data
Measurement: association by data aggregation

Genes (1):
ZBTB1
